Relations of Homo sapiens TPM3 in MSigDB transcription factor motif sets, through Pathway Commons

TPM3 has its expression controlled by AR; ATF3; ELK1; ESR1; ESRRA; ETS2; GATA1; LEF1; MAFG; MAZ; MEF2A; MYB; NF1; NFE2L1; NHLH1; PAX2; PAX4; REL; REPIN1; RORA; SOX9; SPI1; SPZ1; SRF; STAT5A.
TPM3 has its expression controlled by TCF3; TFAP4; TFDP1; YY1.